MRS 1220
Homo sapiens, DSigDB

Evidence: PubChem bioassay activity

Targets (6):
- APOBEC3G (apolipoprotein B mRNA editing enzyme catalytic subunit 3G): Potency 21.136 uM
- CYP1A2 (cytochrome P450 family 1 subfamily A member 2)
- CYP2C19 (cytochrome P450 family 2 subfamily C member 19): Potency 1.5849 uM
- CYP2C9 (cytochrome P450 family 2 subfamily C member 9): Potency 3.1623 uM
- CYP2D6 (cytochrome P450 family 2 subfamily D member 6 (gene/pseudogene)): Potency 10.0 uM
- RGS4 (regulator of G protein signaling 4): Potency 37.6858 uM
